Organism: Rattus norvegicus
Source: miEAA, GO Annotations indirect mature

microRNAs (1):
rno-miR-200a-3p

microRNA set: canonical Wnt signaling pathway involved in osteoblast differentiation (GO:0044339)
